GO Molecular Function 2018
Organism: Saccharomyces cerevisiae
Source: YeastEnrichr
Each entry lists genes annotated to a Gene Ontology molecular function.

## ATP transmembrane transporter activity (GO:0005347)
Genes: AAC3, AAC1, SAL1, ANT1, PET9

## protein phosphatase binding (GO:0019903)
Genes: APC4, GIP1, GIP4, GIP3, RCN1, SCD5, YPI1, TAP42

## ADP transmembrane transporter activity (GO:0015217)
Genes: AAC3, AAC1, SAL1, ANT1, PET9

## RNA polymerase III type 2 promoter DNA binding (GO:0001031)
Genes: TFC8, TFC7, TFC6, TFC4, TFC3, TFC1, MAF1

## nucleotide kinase activity (GO:0019201)
Genes: FAP7, GUK1, URA6, ADK1, CDC8, TPP1, MRE11, RAD50

## succinate dehydrogenase activity (GO:0000104)
Genes: SHH4, SDH9, SHH3, SDH4, TIM18, SDH2, SDH3, SDH1

## RNA polymerase III type 1 promoter DNA binding (GO:0001030)
Genes: PZF1, TFC8, TFC7, TFC6, TFC4, TFC3, TFC1, MAF1

## oxidoreductase activity, acting on paired donors, with incorporation or reduction of molecular oxygen, 2-oxoglutarate as one donor, and incorporation of one atom each of oxygen into both donors (GO:0016706)
Genes: RPH1, JLP1, JHD1, TPA1, TRM9, GIS1

## phosphotransferase activity, carboxyl group as acceptor (GO:0016774)
Genes: ARG2, PRO1, ARG5, YHR033W, PGK1, HOM3

## oxo-acid-lyase activity (GO:0016833)
Genes: ABZ2, TRP3, TRP2, YER010C, ICL1, ICL2

## intramolecular oxidoreductase activity, interconverting aldoses and ketoses (GO:0016861)
Genes: HIS6, TPI1, RKI1, MRI1, TRP1, PGI1, PMI40

## intramolecular transferase activity, phosphotransferases (GO:0016868)
Genes: PCM1, PRM15, HPT1, XPT1, GPM1, PGM2, SEC53, PGM1

## endopeptidase regulator activity (GO:0061135)
Genes: PUP3, PRE1, RPN13, YHR138C, PBI2, PAI3

## hydroxymethyl-, formyl- and related transferase activity (GO:0016742)
Genes: FMT1, ADE17, ADE16, ECM31, ADE8, SHM1, SHM2

## racemase and epimerase activity, acting on carbohydrates and derivatives (GO:0016857)
Genes: YHR210C, GAL10, YMR099C, YNR071C, RPE1

## CDP-alcohol phosphatidyltransferase activity (GO:0017169)
Genes: PGS1, PIS1, CPT1, EPT1, CHO1

## transferase activity, transferring acyl groups, acyl groups converted into alkyl on transfer (GO:0046912)
Genes: LEU4, DAL7, MLS1, ERG13, LYS20, CIT3, LYS21, LEU9

## NAD-dependent protein deacetylase activity (GO:0034979)
Genes: SIR2, HOS2, HST1, HST3, HST2, HST4

## 5'-3' DNA helicase activity (GO:0043139)
Genes: SEN1, RRM3, RVB1, RVB2, PIF1, HCS1, RAD3

## oxidoreductase activity, acting on the aldehyde or oxo group of donors, disulfide as acceptor (GO:0016624)
Genes: KGD4, LPD1, PDA1, PDB1, KGD1

## substrate-specific channel activity (GO:0022838)
Genes: YVC1, AQY2, AQY3, AQY1, OXA1, YLL053C

## aspartic-type peptidase activity (GO:0070001)
Genes: YPS6, YPS5, YPS7, BAR1, MKC7, YPS1, PEP4, YPS3

## monovalent inorganic cation transmembrane transporter activity (GO:0015077)
Genes: VMA3, TRK2, KCH1, TRK1, PRM6

## sodium ion transmembrane transporter activity (GO:0015081)
Genes: YVC1, NHX1, ENA1, VNX1, ENA2, NHA1

## amide transmembrane transporter activity (GO:0042887)
Genes: DUR3, FEN2, FPS1, PTR2, AQY3, SEC61, DAL5, DAL4

## transcription factor activity, RNA polymerase III transcription factor recruiting (GO:0001153)
Genes: TFC8, TFC7, TFC6, TFC4, TFC3, TFC1

## intramolecular oxidoreductase activity, transposing S-S bonds (GO:0016864)
Genes: MPD2, EPS1, EUG1, MPD1, PDI1, ERO1, MIA40

## oxidoreductase activity, acting on a sulfur group of donors, disulfide as acceptor (GO:0016671)
Genes: TIP41, YKL069W, EPS1, EUG1, MPD1, MXR1, MET16, MXR2

## organic cation transmembrane transporter activity (GO:0015101)
Genes: DUR3, UGA4, SAM3, TPO4, HNM1, TPO1

## hydrolase activity, acting on carbon-nitrogen (but not peptide) bonds, in cyclic amides (GO:0016812)
Genes: CPA2, URA4, URA2, OXP1, DAL1

## isocitrate dehydrogenase activity (GO:0004448)
Genes: IDH1, IDH2, IDP1, IDP2, IDP3

## acetylation-dependent protein binding (GO:0140033)
Genes: SNF2, BDF2, BDF1, GCN5, BLM10, RSC4, STH1

## small protein activating enzyme activity (GO:0008641)
Genes: ULA1, AOS1, UBA4, UBA3, UBA2, UBA1, ATG7

## double-stranded DNA exodeoxyribonuclease activity (GO:0008309)
Genes: EXO1, TRM2, YEN1, RAD27, APN2, DIN7, MKT1, APN1

## nucleobase-containing compound kinase activity (GO:0019205)
Genes: YNK1, CLP1, ADK2, LSC1, CDC8, TPP1, GRC3

## endodeoxyribonuclease activity, producing 5'-phosphomonoesters (GO:0016888)
Genes: SLX4, EXO1, SLX1, YEN1, DNA2, RAD27, DIN7, MKT1

## RNA polymerase I regulatory region sequence-specific DNA binding (GO:0001163)
Genes: RRN6, RRN11, RRN10, UAF30, RRN7

## fatty acid ligase activity (GO:0015645)
Genes: FAT1, FAA1, FAA2, FAA3, FAA4

## carbohydrate phosphatase activity (GO:0019203)
Genes: DOG1, TSL1, DOG2, GPP1, GPP2, TPS3, TPS2, TPS1

## C4-dicarboxylate transmembrane transporter activity (GO:0015556)
Genes: DIC1, ODC1, ODC2, AVT6, DIP5, OAC1, AGC1

